Disease: autosomal recessive nonsyndromic deafness 114
Species: Danio rerio
Database: Alliance of Genome Resources disease annotations
Description: An autosomal recessive nonsyndromic deafness characterized by congenital profound sensorineural hearing loss that has material basis in homozygous or compound heterozygous mutation in the GRAP gene on chromosome 17p11.2.
Identifier: DOID:0111642
Synonyms: autosomal recessive deafness 114; DFNB114; hearing loss, autosomal recessive 114
Parent terms: is a autosomal recessive nonsyndromic deafness
Evidence codes: IEA electronic annotation

Associated genes (4):
- grapa (GRB2 related adaptor protein a): implicated via orthology, IEA based on GRAP (Hsa)
- grapb (GRB2 related adaptor protein b): implicated via orthology, IEA based on GRAP (Hsa)
- grb2a (growth factor receptor bound protein 2a): implicated via orthology, IEA based on drk (Dme)
- grb2b (growth factor receptor bound protein 2b): implicated via orthology, IEA based on drk (Dme)
